Gene set: parolfactory gyri, right
Species: Homo sapiens
Database: Harmonizome dataset Allen Brain Atlas Adult Human Brain Tissue Gene Expression Profiles
Set type: tissue
Association: gene-tissue associations by differential expression of gene across tissues
Measurement: gene expression by microarray

High expression (1540):
BRD4, ACRV1, LRRC2, YAF2, CEP170B, CISH, DACT3, PIK3AP1, GHRLOS, FRG1BP, FAM9B, TTLL10, NAT16, TPM3, KIAA1549, PPM1F, DLG4, TAOK3, LINC01140, ZNF512B, ERH, ZFTA, VTI1B, GPR160, MPHOSPH6,
TMEM200C, HHIPL1, NUDT9P1, B4GALT2, ANKRD11, ZNF215, IRX5, PKIG, ATXN3L, LINC01120, MRAS, BTNL8, PPP6R1, GYPB, ITGB1BP1, POLR3GL, TPX2, ZC3H7B, XTBD1, HCCS, CDC37, NOP14-AS1, KLHL23, CTNNA2, LMTK2,
PALM, TRIM15, CALM1, BTRC, NUDT15, CENPH, PTPRA, TCAP, LOC728739, PRRG3, CMTM8, ST3GAL3, C2CD4C, LYRM1, ANKRD30B, CHST7, PLCB2, C1orf21, BICC1, RASA4CP, BRMS1L, GOLGA8EP, TPRXL, OR10Q1, TSPOAP1,
DUSP5P1, THOC7, GSK3A, ACTG1, NCS1, OTUD5, CDK11B, MYO16, OR1S1, SFXN5, SCARA5, CBX6, ZNRF1, LOC100288911, KRAS, MPRIP, EARS2, CGB1, SLC10A1, LOC729458, MARK2, C2orf69, SFTA1P, NOD1, CYP2C18,
ARL14EP, ZRANB3, CYP21A2, MED10, ISLR2, LYRM2, TRIB2, PMS2P4, HMGB3P27, LOC644172, SRR, AP1S1, ADORA2B, SH2B3, BTBD10, GSG1, ARHGEF28, POLE4, PPP1R14C, PPP1R26, P2RX5, GPR61, RSRC2, ASAP1-IT1, PID1,
DZIP1, TMEM132B, RPL39L, AQP9, RTF1, PGPEP1L, CCDC158, MRPS10, LARS2, CSNK1G2, C1QTNF9B, WNT10B, KNSTRN, ZNF575, DCAF5, PPM1K, TBC1D24, SRF, FAM89B, HCG4B, RB1CC1, KLF8, KCNG1, GGCT, C2orf80,
TMEM132A, C9orf40, ARHGAP33, CYP2C8, MYCBP2, FAM53C, SPIN1, XPNPEP2, CRCP, SPRED2, LRIF1, DDN, BAHD1, HCG9, ATP1B4, ZNF749, MLLT11, LASP1, ARL10, SLC8A3, DOK6, UBE2B, TMEM242, OR52E8, DSCAM,
DNAL4, MAZ, NPM3, XKR4, PLAC9, ZC3H15, ZNF425, SEC63, GLDC, TRUB1, RPA4, ATOH7, FAM193B, PTPN9, WIZ, ENSAP3, NOL4L, SLC51B, CDH10, FLRT1, NCOR1P1, PITPNB, ZNF354A, CEP15, DLGAP4,
MED29, ERICH3, BFSP1, KRT14, EXD2, TFE3, PRR7, FBXO41, PDZD4, RS1, MRPL42P5, ADTRP, SETSIP, DCHS2, EXO1, NHP2, SLN, FAM32A, CELF3, CCDC66, GAS2L1, TCP10L3, MARCHF4, GGN, ST6GALNAC6,
DHX33, CDRT15P3, CYP2E1, RAPH1, SLBP, CHLSN, DENND1A, PPP2R5D, ZNF346, EP400, SPTBN1, UBE2M, SMARCA4, IL34, HSF1, TLN2, MMD2, FAM219B, FGA, MTPN, USP22, RNA28S5, MGC45800, PARP11, TENM3,
ANGPTL1, UBE2MP1, PYDC2, PPM1M, GPR179, ZNF285, PITPNM2, OVOL2, HSF2BP, TMEM278, SUPT4H1, PGA3, SGSM2, PDXP, KIF4A, ASXL3, CTNND2, LINC00937, LSM14B, PPIH, NF2, GRAMD4, RAB3GAP1, NOL4, NAV1,
KCTD15, MAGEE1, CHD3, DOK5, SNAPC5, TCF20, PPM1G, DLGAP3, CFAP263, CMTM2, MSL3B, DTX2P1-UPK3BP1-PMS2P11, ATP6V0E2-AS1, MNT, GLT8D2, ABR, CYB5B, TMED9, MTCP1, RAB27B, PEX26, DPYS, RGR, AREG, LOC284072,
EIPR1, LOC400553, PMS2P2, NACC1, RBM22, PNMA2, RALBP1, MAP6, TWIST2, TMED10P1, OTUD7A, FAM216B, ARNT2, RAPGEF1, RBM15B, YY1P2, UFC1, PAK6, PSMD2, SNAI3-AS1, RPAP1, WNT7B, HDGFL2, CENPW, SUPT3H,
HIVEP1, MSL3, FBXL16, SEPTIN11, RIMS4, HDGFL3, PIK3R5, UBAP2, LYRM9, OTUB2, ZCCHC2, CCNYL1, TARS2, NLRC4, SPATC1L, BEGAIN, DPM1, NSFL1C, LRRC4C, NHSL3, ABCC12, HPCAL4, NPFFR1, LOC653513, HS6ST1,
FAM120A, HRK, SHC3, SIRPG, KIF3A, MIDN, PJA1, VPS18, RRP7BP, ZYG11B, FHIP2A, HECTD2, RAB1B, GIT1, TIGD7, SPINK2, BTC, CACUL1, SOBP, HMGB3P6, HERC2, EPB41L4B, AP3D1, PBX2, OR1N2,
ARPC5L, SSTR1, ZNF764, MYT1L, NEURL1B, SLC25A22, SLAMF7, INHBE, MUC20, PTPRF, PLRG1, SKAP2, REP15, GLUL, LARGE1, RASGEF1A, CPO, DCDC2, SPMAP2, AGAP3, SPAG7, FBXL17, BMP8B, RAB5C, COPS8,
UBE3A, EIF2S1, GRIN3A, EXOC4, LDOC1, CEP89, RAB11FIP3, TCERG1L, INKA2, RILPL2, SLC30A9, CGREF1, TTYH3, TRIP13, ADAMTS19, TTC9, MOCS2, C12orf42, MCF2L-AS1, CCDC196, SH3RF3, FAM149A, AGAP1, SIRPA, LOC100130811,
INPP4A, TBCK, SSR2, DMTN, HMGB3, EXD1, NUTM2F, ARMCX1, ATF7IP2, MAFG, NCAN, LOC644563, BORCS7, EFHC2, CFAP73, CT45A6, PYGO2, APH1A, MIR9-2HG, CTSG, PTHLH, EEIG1, DCK, DUSP13B, HTR7P1,
DEAF1, ZSCAN5B, IQSEC2, DRC5, VPS37D, ANKRD18DP, CHRDL1, CFAP58, RNF11, RNF121, SLC26A4-AS1, NTRK3, THRA, SOX5, STUM, ATP9B, LOC100289060, DIAPH1, ETV5, LOC730153, CTSE, SACK1H, ANKRD30BL, IFT74, PRR23B,
TTC3, CLDN18, TBC1D13, SHANK1, LOC100128416, TACC2, AKIRIN2, DCUN1D5, FAM220A, USP43, GRAMD1C, ARMCX2, ABI2, COA6, R3HDM2, KRT71, SUMO1P1, LANCL2, TPM3P9, GARIN1A, LMO4, NOS1AP, NKPD1, LOC100130987, DPCD,
NOL7, ZSCAN18, DLG2, RIPOR2, GSPT1, TYW2, TIMM8B, ZNF469, NT5C3B, GYPE, CAMKV, RAP2C, LOC284441, ANKRD7, SMAD3, SLC6A10P, PCDH17, HTR1A, GTF3C6, GTPBP8, EMID1, CFDP1, KDM4A, OVOL3, KIRREL3,
TBL1XR1, WDR86, LOC729683, USP17L8, KIF21B, TSTD1, OLFM4, SYNGAP1, COG1, MYO5BP2, ZNF771, TUSC1, SLC28A1, OR3A2, OTOGL, DEPDC1B, ZFP28, RRP7A, M1AP, KIFC2, SPC24, HMGB3P22, APOC4, COMMD8, PLPPR2,
VRK3, DUXA, AJM1, L3MBTL4, GAP43, LIMK1, KIAA1671, TEF, XYLT1, GALNT2, SUB1, BCR, VPS37B, PIP4K2B, ANKRD20A13P, ALKBH5, GLYR1, AXIN2, LOC100129831, CHST5, ECHS1, MTFR1L, SRSF12, PPP1R16B, DLGAP2,
MAIP1, DUSP14, PSMA7, BRK1, AGGF1, EPN1, PRKCD, DAXX, INGX, NUMBL, GRM5, SLC13A5, LRRN2, LSP1, SEMA6B, TRPC6, USP32P1, AP3S1, ADAM29, MEX3B, SYNPO, PROM1, ARHGAP20, CLDN4, MEIOB,
COPS4, ARPC3P3, PPP2R5C, SNRNP27, TBC1D14, UMPS, TBC1D26, XPO7, STK35, STOX2, ACOT2, TUBB2A, MORF4L1, OMP, SLC29A4, SDHAF4, BEX2, PSD, HMGB3P1, SPRY4, CALM3, DNAJC8, EFCAB5, SIGLEC11, LINC00294,
YPEL1, JAKMIP1, LCE5A, ADAMTS3, ZNF689, YTHDF2, CASC15, CLXN, SHANK2, TMEM217, DYDC2, PDGFRA, CDC42BPB, TTLL13, ZNF71, MBOAT7, USP7, LINC01547, MYO5A, MLC1, DCAF4L2, AZIN1, OCM2, TAF1B, CYS1,
EFNB2, EFHB, ICE1, MIR663AHG, KCNQ2, HIVEP3, C3orf52, DCTD, BYSL, TEKT5, CCNY, SATL1, PHACTR3, GRIK5, TUBBP6, PNMT, HHLA2, PRR34, NHLRC1, USP6, PVT1, BTF3L4, ETF1, GARIN1B, PFDN6,
HMGA1, NECAP1, ALDH8A1, TLE3, GJD2, MAP1A, WDR17, TUBAP2, PRKY, TXN, MGAT5B, FTH1P20, SIN3B, RAP1GAP2, CHERP, SNRPD2P1, PRICKLE2, PPP1R9B, COQ7, SMIM10L2B, FURIN, KLF10, MCM3, SMS, POTEM,
GMFB, CFAP20, SLC4A1AP, IGF1, PPP2R2B, LOC100128979, MED19, HYCC1, FRMD4A, GID4, PIANP, GBP6, HS2ST1, PRRC2C, UNC5CL, DLL3, GNB1, CC2D2A, DYRK2, SAMD15, SNX3, LOC645166, RAP1GAP, FRMPD2, PACS1,
ANKRD26, HGF, EIF4BP3, EIF1AY, ADGRG1, SELENOW, PPP4R4, CTU2, PLAC8, SUMO1, CCDC85A, PDXK, C7orf57, PPP1R13B, RAB6B, OGG1, NOCT, CDH3, GOLGA2P3Y, MIR4435-2HG, BBS12, PMS2P9, MRTFA, HRH1, ELANE,
EBNA1BP2, EVL, RNF150, WSB2, U2AF2, NEURL1, CIB2, SLC2A13, GNB4, HIKESHI, XKRX, MDH2, KIAA1191, MAPT, PCDH20, HDIP1, RNF7, R3HDM4, FARP1, CENPVL1, GXYLT2, RUBCN, GRP, SEC61G, ZNF202,
ZNF786, CDKL5, BTBD9, NEDD4L, HSP90AB1, MPDZ, KIF3B, FAM167A, CRYM, WWC1, KIRREL2, CEP83, CLBA1, ARHGDIA, IFT25, KHDRBS2, RP9P, BHLHA15, CWC25, EMC8, NIT2, ATXN1, GPR26, CSTF2T, TTC16,
B3GAT1, ARSL, ROBO2, DCX, GHR, PEA15, FGF12, MAN1A1, POM121B, MAGI1, NFE2, NORAD, DUSP8, CREBRF, PA2G4, NR1H3, ARMS2, SMIM10L2A, LOC389842, UBFD1, NPPA, SYT17, RGS20, DDX49, VPS26B,
RAB11A, NOL10, EFCAB3, BRPF3, MAPK8IP1, OR2M1P, GRIA1, PGAM5, EI24, DVL1, FEM1A, GVINP1, GABRA2, CHMP3, HOMER1, ASCL2, PRM1, HSD17B6, TNK2, OPN1SW, NECTIN3, STMN1, CAMSAP2, LPA, TOR1A,
PDPK1, TMEM89, POP4, TCEAL5, ADGRB1, SEPTIN9, GLRA3, TK2, SIRT3, PGAM1, SMAD6, USP39, RILPL1, ZNF883, CFAP251, EOLA1, SPRED3, LYPD8, AKAP17A, PPME1, KLHL42, PALM2AKAP2, DRAXIN, GALNT11, PAQR7,
CAPN5, ATP2C2, B3GNT7, PTGIS, OR2T1, MARK4, PXDN, UBE2Q2P1, GOSR2, CCN3, CAPSL, CACNA1C, DPP10, TRIM6, LMTK3, PTN, LOC100132304, FLACC1, OSR1, CACNB3, IQGAP2, COMMD7, NOP10, USP46, SLC36A3,
MAN2B2, EFNB1, NANOS3, PCDH8, KRTAP26-1, LOC643997, UBQLNL, SLC39A12, ERLEC1P1, SPMIP3, PRKN, NR2F1-AS1, ZNF74, UPP2, MMAA, CD226, DSTNP3, R3HDM1, NUDT17, PABIR3, COPRS, FOXD4L3, E2F3, VPS37C, MOB1B,
L1CAM, TIMM17A, EEIG2, CACNA1F, OAS1, PTPN1, GUF1, SORBS2, DPYSL4, ZMAT3, PTPRO, TANC2, APBA1, FKBP1B, OSTN, SH3GL1, COMMD9, TUBA1A, MYRIP, ACO2, POLN, MOV10L1, NDUFS5P7, CREB3, HIRA,
MYOD1, TMPRSS3, UBE2N, DNAAF11, IL23A, HBZ, SPTY2D1, LOC100131482, SPMIP9, DUSP18, ADD2, SNX12, GTF2H5, GAS2L1P2, TAF7L, PHF23, TMEM131, RNASEL, KLF3-AS1, YY1, TPRG1L, TMEM158, SLC26A8, SERTM1, IDS,
IFT22, HSD11B1L, CDKL3, CHST9, DIO2, S100A3, TMSB10, MEIS3, SEPHS1P4, SPANXA2-OT1, PSME3, TENM2, AGAP2, ATCAY, SPRED1, ANKDD1A, JAK3, TINAG, MAP3K10, TLE1, SLITRK2, GALNT17, TTC28, NOP56, CXADR,
ARPP19, LOC387820, C16orf90, SCML4, FYB2, OR4K1, TMEM8B, ARG2, ARHGEF9, JPH4, PLXNA1, ADRA2C, CCDC32, NFE2L1, HAUS7, COL24A1, UBE2J2, GUK1, DDX54, ABRAXAS1, SLC12A1, BMS1P12, ANKRD6, BEST2, SLC15A2,
RBM24, RSPH10B, AHDC1, ARPC4, LOC100131826, SDCCAG8, KPNA6, NEK2, TRIO, RUBCNL, C1orf52, LINC01565, DMAC2, FGFBP3, CDK5R1, ACOT12, NIP7, STK36, UBE2T, LYPLA2P1, CCDC73, GLI2, GABBR1, DDX10, MTOR,
RAP2A, DUOXA2, MCFD2, PSMA5, EGR3, TEKTL1, NECAB2, CDC5L, ATG16L2, SLC4A7, CYP46A1, SLC19A4P, PSMB7, TFCP2, CMSS1, SETD5, SCUBE1, IFT27, KCTD16, KRT32, FBXL18, MAP2, GABARAPL3, NOP16, CFHR4,
PMS2P3, NTAN1, OR5B17, DNAL1, COASY, AHRR, ANKRD36BP1, LINC01116, DNAJC25-GNG10, STX6, NR4A3, CCDC167, HBD, TSPAN14, RAI1, DTNBP1, SRPK2, PLG, SET, CHCHD4, ZCCHC17, TMEM108, ODAM, TXLNG, PSMD11,
CIMIP6, MCHR1, LHX2, RGL1, RRAGC, ATP5MC2, PLSCR5, CAMK2N1, RNPS1, RGS12, CYP4Z2P, SPMIP8, KRTAP19-1, MRPL30, LRRK2, COX11, MSTN, SSBP4, NEBL, EXOC7, FOXM1, CDKN2A-AS1, MRPL20, CSPP1, ABHD17C,
IMPG1, TPD52L2, RPS2P32, MC5R, DPF1, TADA1, ACADL, TRAF3, OLFM2, RFPL1S, FLJ45513, FANK1, FAM124B, TECPR2, SRRD, EDN1, KIAA0753, STK31, YWHAH, PTCHD4, CUL2, BRSK2, TOX4, CASKIN1, PHF20L1,
LOC402644, YKT6, LOC100133091, PARP8, ATXN7L3B, RPS14, FKBP1A, RPL7L1, LINC00342, CCDC148, CGGBP1, FMN2, SLC4A3, UBAP2L, B4GALT3, ZNF184, AKAP11, ADGRV1, NKD2, NR0B1, MED8, BTBD2, FZD8, TAGLN3, UBR7,
FATE1, C17orf107, CRHBP, C1QL3, BCS1L, NEU3, ZMIZ2, DDX42, C5orf34, ANKRD2, MAGEA8, COL23A1, MYLK3, AACS, TUBA1B, CFAP44, NAP1L6P, TPM1, CCDC34, BORCS8-MEF2B, OXCT1, CALHM6, YLPM1, TRIML2, SMARCD3,
FITM2, LY86-AS1, ARL3, SAT1, PRKCI, RANBP1, GNAZ, TRIM69, MIGA1, BNIP1, ARHGAP28, USE1, HINT1, MIEF2, ORC6, KRTAP4-8, GABARAPL1, NEIL2, PACSIN1, DHDH, TCEAL1, CD200, MRPL17, RYBP, RIMBP2,
ERICH1, EXTL3, RBMX2, PPIL6, SNUPN, PNPLA3, CNR1, IMMP2L, RSPH9, EPOP, SPINT2, RAPGEFL1, PRCC, FTL, TAMALIN, CORT, RTN4RL2, GULP1, TMEM183A, DRD5, NUDCD3, BMP8A, HTR3A, BET1, ABHD2,
LOC652276, LOC100126784, SNRPB2, RCHY1, DQX1, CT45A1, LMO3, FAM107A, LPCAT1, VAX1, HBQ1, SUMO3, EMX2OS, CDH11, DAPK1, LOC644189, PHPT1, PI4KAP2, TFPT, DNAAF3, SERPINI1, CYP4Z1, DENND2A, SIK2, TECTA,
GJA5, MEAK7, SFSWAP, ACTR6, PTRHD1, GPRIN1, TMIE, CATSPERZ, UPRT, IGSF23, FAM174A, HAPLN1, SNAP47, RPS4Y1, NEK11, MRPL49, SUGP2, ADAP1, CCBE1, NSMF, ELOC, APLF, PPIAP26, GP1BB, TASP1,
ARHGAP25, METTL5, TACO1, PTGFR, TNS3, STYXL1, NUPR2, LOC131055, DRP2, GPALPP1, DNAH7, LCE3C, LTAP1, FAM13B, FXYD6, METTL9, SETP10, GOLM1, ACTA1, MCCD1, LOC645752, KCNK6, MTCL3, ZC2HC1A, SIPA1L1,
WDR26, ZMYND11, PKP3, ZDHHC23, CCL28, HBG1, GABRA5, LOC650157, COL11A1, MAP1LC3A, PDSS2, C11orf97, RCBTB2, CMBL, HDAC5, ADK, CDC42SE2, NOL9, HECTD3, ACVR2A, NLGN2, CNOT7, CREM, VHLL, TSPYL3,
PNRC2, EFR3B, ARPC2, DCTN6, CXCL1, DNAJA1, IKZF4, TRNT1, ITGAE, BASP1, SLC27A5, DNAJC30, PAWR, LAMTOR3, CCDC157, GSTM2P1, CDKL2, UBE2D2, RPRD1A, DGLUCY, CCDC86, AFAP1, ARPC5, GRIPAP1, LINGO1,
TSNAX, RAB15, TOM1L1, FLJ11292, CENPT, SRP19, FAM120AOS, PRR19, CD5, NWD2, DSTN, ATXN7L3, CCDC24, NSG2, GNA15, ARF3, ARK2C, SCN10A, FEV, SAP18, PCDHB12, FAM182A, WDR77, DRD1, NOP56P2,
MPC2, WASF3, DYNC2LI1, CEP68, SYT10, CENPS, CFAP92, GNG3, CYP4X1, CHRNG, CCDC87, PPP1R3G, C1QL4, CRK, LMLN, MUM1, ERC2, SORCS3, WBP11P1, HOMER2, MMD, SPATA33, UTP14A, PNMA8A, PACRG,
SLC22A14, SYT7, LRRC27, OAZ1, PRSS35, KCTD4, AGBL1, PPARD, POU3F3, TIPRL, DNAH5, DCLK3, ADAR, RGS7, MYCNOS, DAGLA, GNPTAB, BAIAP2, CRMP1, BABAM2, COBL, CREB3L1, TAFA1, OR13H1, PRPS2,
WDR4, NPY1R, MGC2889, RGS7BP, CTSB, SH3BP5L, CCDC170, BCAN, ETV6, COMMD10, LOC644006, NETO2, LSM12, NAV3, KCNB2, C4orf50, SHISAL1, UTS2B, GRIK3, DAW1, NUDCD1, SULF2, TEK, AKAP14, RFX3,
CAPZA2, KRTAP22-1, CHMP1A, MLLT1, FIGNL2, CIMAP1A, EIF1P3, FBXO10, CIMIP5, ADRB1, KNCN, CNTN3, ASS1, GABRA3, MTA3, ANKRD54, HES5, ZNF70, BAIAP2-DT, MUCL1, UQCRFS1, GTF2H3, SCN3B, SLCO1C1, COL10A1,
P3H2, CD24, PRR15, RAB35, NUP42, LOC100289143, CLMB, PAH, CDK20, LOC643923, ADGRB3, CARMIL1, CNOT12, FAM27E5, ALMS1P1, PGAP4, RNF187, PPCS, POTEKP, ST6GALNAC5, ACOX3, PUSL1, BLTP2, STRN4, ANKRD20A9P,
DGUOK, INCA1, PNMA8B, ADRA1D, RIMS1, ASH1L-AS1, KIAA0319, RUNDC3A, NRG3, EFL1, SLIT1, MTARC2, IGFL4, TSFM, FAM171B

Low expression (92):
- SDF2L1 (stromal cell derived factor 2 like 1)
- SEPSECS (Sep (O-phosphoserine) tRNA:Sec (selenocysteine) tRNA synthase)
- SDF4 (stromal cell derived factor 4)
- RCL1 (RNA terminal phosphate cyclase like 1)
- CCDC15 (coiled-coil domain containing 15)
- GZMH (granzyme H)
- NUP188 (nucleoporin 188)
- ERLN (endoregulin)
- STAG1 (STAG1 cohesin complex component)
- NKX6-1 (NK6 homeobox 1)
- FLJ38576 (uncharacterized LOC651430)
- TP53TG5 (TP53 target 5)
- MCM2 (minichromosome maintenance complex component 2)
- TEKT4 (tektin 4)
- HAPLN2 (hyaluronan and proteoglycan link protein 2)
- PTGDR2 (prostaglandin D2 receptor 2)
- ZNF300 (zinc finger protein 300)
- SLC31A2 (solute carrier family 31 member 2)
- FKBP2 (FKBP prolyl isomerase 2)
- SFXN2 (sideroflexin 2)
- B4GALT1 (beta-1,4-galactosyltransferase 1)
- FAM107B (family with sequence similarity 107 member B)
- LOC643085
- FHL5 (four and a half LIM domains 5)
- HHIP (hedgehog interacting protein)
- CPS1 (carbamoyl-phosphate synthase 1)
- ZKSCAN1 (zinc finger with KRAB and SCAN domains 1)
- FAR1 (fatty acyl-CoA reductase 1)
- RELT (RELT TNF receptor)
- GLDN (gliomedin)
- CERCAM (cerebral endothelial cell adhesion molecule)
- HAUS4 (HAUS augmin like complex subunit 4)
- HPN (hepsin)
- DNAJC22 (DnaJ heat shock protein family (Hsp40) member C22)
- KCNJ5 (potassium inwardly rectifying channel subfamily J member 5)
- LIPE (lipase E, hormone sensitive type)
- SASH3 (SAM and SH3 domain containing 3)
- LILRB3 (leukocyte immunoglobulin like receptor B3)
- SIGLEC8 (sialic acid binding Ig like lectin 8)
- ZNF230 (zinc finger protein 230)
- MYOT (myotilin)
- GNLY (granulysin)
- CRYAB (crystallin alpha B)
- CTNNA3 (catenin alpha 3)
- MORC4 (MORC family CW-type zinc finger 4)
- ITIH2 (inter-alpha-trypsin inhibitor heavy chain 2)
- NAPSB (napsin B aspartic peptidase (pseudogene))
- CLCF1 (cardiotrophin like cytokine factor 1)
- HOMER3 (homer scaffold protein 3)
- FXYD3 (FXYD domain containing ion transport regulator 3)
- TMEM11 (transmembrane protein 11)
- EMILIN3 (elastin microfibril interfacer 3)
- FOLH1B (folate hydrolase 1B (pseudogene))
- CLEC17A (C-type lectin domain containing 17A)
- NET1 (neuroepithelial cell transforming 1)
- DDX3X (DEAD-box helicase 3 X-linked)
- KRABD2 (KRAB domain containing 2)
- PSMB4 (proteasome 20S subunit beta 4)
- PLOD3 (procollagen-lysine,2-oxoglutarate 5-dioxygenase 3)
- TCP11L2 (t-complex 11 like 2)
- CYP2A13 (cytochrome P450 family 2 subfamily A member 13)
- TELO2 (telomere maintenance 2)
- MTNR1A (melatonin receptor 1A)
- C1QTNF1 (C1q and TNF related 1)
- ACSL5 (acyl-CoA synthetase long chain family member 5)
- ABCA6 (ATP binding cassette subfamily A member 6)
- MVP (major vault protein)
- NCF1C (neutrophil cytosolic factor 1C (pseudogene))
- ELOVL1 (ELOVL fatty acid elongase 1)
- EMILIN1 (elastin microfibril interfacer 1)
- SEMA3B (semaphorin 3B)
- SRSF1 (serine and arginine rich splicing factor 1)
- TMCC3 (transmembrane and coiled-coil domain family 3)
- TEP1 (telomerase associated protein 1)
- TYMSOS (TYMS opposite strand RNA)
- WEE2-AS1 (WEE2 antisense RNA 1)
- SRSF6 (serine and arginine rich splicing factor 6)
- TULP2 (TUB like protein 2)
- PLAUR (plasminogen activator, urokinase receptor)
- ACTL6A (actin like 6A)
- STARD8 (StAR related lipid transfer domain containing 8)
- HESX1 (HESX homeobox 1)
- MDM2 (MDM2 proto-oncogene)
- ZNF652 (zinc finger protein 652)
- CNNM3 (cyclin and CBS domain divalent metal cation transport mediator 3)
- ZNF484 (zinc finger protein 484)
- SRL (sarcalumenin)
- CD46 (CD46 molecule)
- ZCCHC4 (zinc finger CCHC-type containing 4)
- GDPD3 (glycerophosphodiester phosphodiesterase domain containing 3)
- TMEM144 (transmembrane protein 144)
- ZBED3 (zinc finger BED-type containing 3)
